DIQUAFOSOL TETRASODIUM
Homo sapiens, DGIdb

Targets (4):
- P2RY2 (purinergic receptor P2Y2): agonist; ChEMBL
- P2RY4 (pyrimidinergic receptor P2Y4): agonist; ChEMBL
- P2RY1 (purinergic receptor P2Y1): agonist; ChEMBL
- P2RY6 (pyrimidinergic receptor P2Y6): agonist; ChEMBL
